# stone

Organism: Homo sapiens
Source: Harmonizome dataset GeneRIF Biological Term Annotations
Set type: biological term
Association: gene-biological term associations from literature-supported statements describing functions of genes
Measurement: association by literature curation

Genes (29):
- SLC26A6 (solute carrier family 26 member 6)
- VEGFA (vascular endothelial growth factor A)
- CYP24A1 (cytochrome P450 family 24 subfamily A member 1)
- CYP7A1 (cytochrome P450 family 7 subfamily A member 1)
- AGXT (alanine--glyoxylate aminotransferase)
- VDR (vitamin D receptor)
- AHSG (alpha 2-HS glycoprotein)
- SLC13A2 (solute carrier family 13 member 2)
- FN1 (fibronectin 1)
- CASR (calcium sensing receptor)
- TAP2 (transporter 2, ATP binding cassette subfamily B member)
- TRPV6 (transient receptor potential cation channel subfamily V member 6)
- ITIH3 (inter-alpha-trypsin inhibitor heavy chain 3)
- APOE (apolipoprotein E)
- IL6 (interleukin 6)
- SPP1 (secreted phosphoprotein 1)
- CALCR (calcitonin receptor)
- PLAU (plasminogen activator, urokinase)
- IL1RN (interleukin 1 receptor antagonist)
- FGF23 (fibroblast growth factor 23)
- GHRL (ghrelin and obestatin prepropeptide)
- KL (klotho)
- UMOD (uromodulin)
- CDH1 (cadherin 1)
- LTF (lactotransferrin)
- SLC34A3 (solute carrier family 34 member 3)
- BMP2 (bone morphogenetic protein 2)
- F2 (coagulation factor II, thrombin)
- CRP (C-reactive protein)
